Disease: colon signet ring adenocarcinoma
Species: Danio rerio
Database: Alliance of Genome Resources disease annotations
Identifier: DOID:3033
Synonyms: colonic signet ring adenocarcinoma
Parent terms: is a colon adenocarcinoma; is a signet ring cell adenocarcinoma
Evidence codes: IEA electronic annotation

Associated genes (1):
- runx1 (RUNX family transcription factor 1): marker via orthology, IEA based on RUNX1 (Hsa)
